cytolytic granule
Sus scrofa, Gene Ontology annotations

A specialized secretory lysosome that is present in cells with cytolytic capability such as cytotoxic T lymphocytes and natural killer cells. Cytolytic granules mediate the storage and regulated excretion of lytic molecules for killing of target cells.

Identifier: GO:0044194
Parent terms: is a lysosome
Child terms with annotated genes: cytolytic granule membrane (4)
Aspect: cellular component
Evidence codes: IBA biological aspect of ancestor; IEA electronic annotation; ISS sequence or structural similarity

Genes annotated directly (4):
- CALR (calreticulin): located in, ISS; IEA
- GNLY (granulysin): colocalizes with, IBA
- RNF19B (ring finger protein 19B): is active in, IBA
- SERPINB1 (serpin family B member 1): located in, ISS; IEA

Genes annotated directly: located in, IEA (7):
- STXBP2 (syntaxin binding protein 2)
- GZMA (granzyme A)
- NKG7 (natural killer cell granule protein 7)
- LAMP1 (lysosomal associated membrane protein 1)
- PRF1 (perforin 1)
- GZMB (granzyme B)
- TIAL1 (TIA1 cytotoxic granule associated RNA binding protein like 1)

Further genes annotated to more specific terms (1):
- ARL8B (ADP ribosylation factor like GTPase 8B)
